Organism: Mus musculus
Source: Mouse Genome Informatics, Mammalian Phenotype annotations of single-gene genotypes

Genes whose perturbation gives this phenotype (6):
- Acd (adrenocortical dysplasia): Acd<acd>/Acd<acd> PMID:8014601
- Tbx19 (T-box 19): Tbx19<tm1Jdr>/Tbx19<tm1Jdr> PMID:12651892
- Pbx1 (pre B cell leukemia homeobox 1): Pbx1<em1Dunw>/Pbx1<em1Dunw> PMID:31625560
- Crhr1 (corticotropin releasing hormone receptor 1): Crhr1<tm1Klee>/Crhr1<tm1Klee> PMID:9655498
- Mc2r (melanocortin 2 receptor): Mc2r<tm1Dchi>/Mc2r<tm1Dchi> PMID:17989225; Mc2r<tm1Dgen>/Mc2r<tm1Dgen>
- Polb (polymerase (DNA directed), beta): Polb<tm1a(KOMP)Wtsi>/Polb<tm1a(KOMP)Wtsi>

Phenotype: adrenal gland hypoplasia
decrease in the number of normal cells in normal arrangement in the adrenal gland, typically resulting in decreased size
Identifier: MP:0000640
Synonyms: adrenal hypoplasia; hypoplastic adrenal gland
Parent terms: is a small adrenal glands
